PBP4
Saccharomyces cerevisiae, YeastEnrichr library PPI Hubs BioGRID 2018

Set type: interaction partners of the named gene

Genes (55):
- SPB4 (ATP-dependent RNA helicase SPB4)
- JHD2 (histone demethylase)
- ALK2 (protein kinase ALK2)
- MMS22 (Mms22p)
- UME6 (DNA-binding transcriptional regulator UME6)
- PAB1 (polyadenylate-binding protein)
- VID30 (glucose-induced degradation complex subunit VID30)
- DSN1 (MIND complex subunit DSN1)
- MKK2 (putative mitogen-activated protein kinase kinase MKK2)
- SNF2 (SWI/SNF catalytic subunit SNF2)
- IOC3 (Ioc3p)
- DHH1 (DExD/H-box ATP-dependent RNA helicase DHH1)
- GIS2 (mRNA-binding translational activator GIS2)
- BRE5 (Bre5p)
- STE11 (mitogen-activated protein kinase kinase kinase STE11)
- VAM6 (Vam6p)
- IGO1 (phosphatase regulator)
- SRO9 (Sro9p)
- SUS1 (Sus1p)
- SBP1 (Sbp1p)
- TMA46 (translation machinery-associated protein TMA46)
- KEX1 (serine-type carboxypeptidase)
- MPT5 (Mpt5p)
- IPL1 (aurora kinase)
- SMB1 (mRNA splicing protein SMB1)
- CCR4 (CCR4-NOT core exoribonuclease subunit CCR4)
- ASC1 (40S ribosomal protein RACK1 ASC1)
- PUF3 (mRNA-binding protein PUF3)
- PKR1 (Pkr1p)
- SAT4 (serine/threonine protein kinase SAT4)
- EMP24 (Emp24p)
- MLP2 (Mlp2p)
- ESA1 (NuA4 histone acetyltransferase complex catalytic subunit ESA1)
- TCA17 (Tca17p)
- HSP82 (Hsp90 family chaperone HSP82)
- SLF1 (Slf1p)
- RVB1 (RuvB family ATP-dependent DNA helicase pontin)
- HOT1 (Hot1p)
- PBP1 (Pbp1p)
- PUF2 (Puf2p)
- CRM1 (exportin CRM1)
- YCR043C (uncharacterized protein)
- IKS1 (protein kinase IKS1)
- SSN3 (cyclin-dependent serine/threonine protein kinase SSN3)
- TMA108 (Tma108p)
- YCK1 (serine/threonine protein kinase YCK1)
- MOB1 (Mob1p)
- PEX30 (peroxisome biogenesis protein)
- UBP3 (mRNA-binding ubiquitin-specific protease UBP3)
- DPB2 (DNA polymerase epsilon noncatalytic subunit)
- BLM10 (proteasome activator BLM10)
- LSM12 (Lsm12p)
- NAB2 (mRNA-binding protein NAB2)
- YRA1 (RNA-binding protein YRA1)
- ISR1 (putative protein kinase ISR1)
